multimeric ribonuclease P complex
Xenopus laevis, Gene Ontology annotations

A ribonuclease P complex that generally contains a single RNA molecule and several protein molecules. Examples of this complex are found in Archaeal species.

Identifier: GO:0030681
Synonyms: multimeric RNase P complex
Parent terms: is a ribonuclease P complex
Child terms with annotated genes: nucleolar ribonuclease P complex (4)
Aspect: cellular component
Evidence codes: IEA electronic annotation

Genes annotated directly (3):
- pop5.L (POP5 homolog, ribonuclease P/MRP subunit L homeolog): part of, IEA
- pop7.L (POP7 homolog, ribonuclease P/MRP subunit L homeolog): part of, IEA
- pop7.S (POP7 homolog, ribonuclease P/MRP subunit S homeolog): part of, IEA

Further genes annotated to more specific terms (2):
rpp38.S pop1.L
